GO term: unmethylated CpG binding
Species: Gallus gallus
Database: Gene Ontology annotations
Description: Binding to uan nmethylated CpG motif. Unmethylated CpG dinucleotides are often associated with gene promoters.
Identifier: GO:0045322
Parent terms: is a sequence-specific DNA binding
Aspect: molecular function
Evidence codes: IEA electronic annotation

Genes annotated directly (3):
- KDM2A (lysine (K)-specific demethylase 2A): enables, IEA
- KMT2A (lysine methyltransferase 2A): enables, IEA
- KDM2B (lysine demethylase 2B): enables, IEA
